Organism: Homo sapiens
Source: Gene Ontology annotations
Aspect: biological process
Evidence codes: IMP mutant phenotype

Genes annotated directly (1):
- SRGAP2 (SLIT-ROBO Rho GTPase activating protein 2): involved in, IMP PMID:20810653

GO term: lamellipodium assembly involved in ameboidal cell migration
Formation of a lamellipodium, a thin sheetlike extension of the surface of a migrating cell that contributes to the directed self propelled movement of a cell.
Identifier: GO:0003363
Parent terms: is a lamellipodium assembly; part of ameboidal-type cell migration
